microRNA set: hyperglycemia
Species: Mus musculus
Database: miEAA, MNDR mature

microRNAs (1):
mmu-miR-378a-3p
